Organism: Escherichia coli K-12
Source: Gene Ontology annotations
Aspect: molecular function
Evidence codes: IDA direct assay; IEA electronic annotation

Genes annotated directly (1):
- argD (N-acetylornithine aminotransferase/N-succinyldiaminopimelate aminotransferase): enables, IDA PMID:10074354; IEA

GO term: succinyldiaminopimelate:2-oxoglutarate transaminase activity
Catalysis of the reaction: N-succinyl-(2S,6S)-2,6-diaminopimelate + 2-oxoglutarate = (S)-2-succinylamino-6-oxoheptanedioate + L-glutamate.
Identifier: GO:0009016
Synonyms: succinyldiaminopimelate aminotransferase activity; succinyldiaminopimelate transaminase activity
Parent terms: is a transaminase activity
